MACF1 (Homo sapiens): relations recorded in MSigDB transcription factor motif sets

MACF1 has its expression controlled by JUN; NR1H4; RXRA; SREBF1; TAL1; TCF12; TCF3; TCF4; ZIC2.